Organism: Saccharomyces cerevisiae
Source: Enrichr library PPI Hub Proteins
Set type: proteins that physically interact with the named protein or belong to its complex
Resource: http://amp.pharm.mssm.edu/X2K

Genes (189):
ACB1, ADP1, AGP2, AKR1, ALG11, ALG6, ARF1, ATG27, BAP2, BSD2, CAB3, CAB5, CAN1, CAX4, CBR1, CCW12, CHO1, CHO2, CHS7, COS1, COS10, COS2, COS4, COS5, COS6,
COS7, CPR4, CPT1, CSG2, CTR2, CUE4, CWP2, DAL5, DAP1, DCW1, DFG5, DIP5, DPP1, EFR3, EHT1, EMC5, EMP47, EMP70, EPT1, ERG11, ERG24, ERG25, ERG26, ERG27, ERG28,
ERG3, ERG4, ERG5, ERI1, ERP1, ERP4, ERP5, ERP6, ERV25, ERV29, ERV41, ESBP6, FAA3, FCY2, FET3, FET5, FPS1, FTH1, FUI1, GAA1, GAP1, GAS1, GEF1, GET3, GNP1,
GOT1, GPI13, GPI14, GPI17, GPI19, GPI8, GPT1, GPT2, GTT1, GTT3, GUP1, HIP1, HMG2, HNM1, HSC82, HSP30, HXT1, HXT5, HYR1, ILM1, IML2, ISC1, ITR1, LAC1, LEM3,
LSP1, MCD4, MCH4, MNR2, MSC2, MSC7, MUP1, NCP1, NDC1, NKP2, NSG1, OLE1, ORM2, OSH2, OSH7, OST6, PDR5, PEX30, PHO84, PHO86, PIS1, PKR1, PLM2, PMC1, PPZ1,
PRM8, PUT4, QDR2, QDR3, RET3, RPN8, RTN2, SAC1, SCS7, SDS23, SEC11, SEC4, SEC61, SEC62, SEY1, SFT2, SHO1, SHR3, SIS2, SLC1, SMF3, SNA3, SND3, SNL1, SNQ2,
SOP4, SPC1, SPC2, SPF1, SRP72, SSA1, SSA2, SSA3, SSB1, SSC1, SSE1, SSH1, STE24, SUR2, SWH1, SWP1, TCB3, TPO1, TPO2, TPO4, TSC3, TVP15, UIP4, UTR2, VHS2,
VHS3, VMA11, VMA21, WBP1, YDC1, YDJ1, YIP4, YMD8, YOP1, YPC1, YPS3, YPT1, YPT31, YVH1

Set: AGP1
